Gene list: pyrimidine ribonucleoside biosynthetic process (GO:0046132)
Species: Caenorhabditis elegans
Database: WormEnrichr library GO Biological Process AutoRIF
Set type: genes linked to the term through PubMed papers that mention both

Genes (11):
- daf-12 (Nuclear hormone receptor HR3;Nuclear hormone receptor family member daf-12)
- daf-16 (Forkhead box protein O)
- ego-1 (RNA-directed RNA polymerase)
- elpc-1 (Elongator complex protein 1)
- elpc-3 (Elongator complex protein 3)
- ent-1 (Equilibrative nucleoside transporter 3)
- ent-2 (Equilibrative nucleoside transporter 3)
- fem-3 (Sex-determination protein fem-3)
- him-4 (EGF-like domain-containing protein;Ig-like domain-containing protein)
- hsf-1 (Heat shock transcription factor hsf-1)
- nrde-3 (Nuclear RNAi defective-3 protein)
